CNS neuroblastoma with FOXR2 activation
Homo sapiens, Harmonizome dataset DISEASES Text-mining Gene-Disease Association Evidence Scores 2025

Set type: disease
Association: gene-disease associations from automated text-mining of biomedical literature
Measurement: association by text-mining

Genes (100):
- FOXR2 (forkhead box R2)
- MN1 (MN1 proto-oncogene, transcriptional regulator)
- OLIG2 (oligodendrocyte transcription factor 2)
- LEUTX (leucine twenty homeobox)
- EZHIP (EZH inhibitory protein)
- BEND2 (BEN domain containing 2)
- FOXR1 (forkhead box R1)
- TTYH1 (tweety family member 1)
- SMARCB1 (SWI/SNF related BAF chromatin remodeling complex subunit B1)
- MYCN (MYCN proto-oncogene, bHLH transcription factor)
- H3-3A (H3.3 histone A)
- PATZ1 (POZ/BTB and AT hook containing zinc finger 1)
- NUTM1 (NUT midline carcinoma family member 1)
- PCP4L1 (Purkinje cell protein 4 like 1)
- SHH (sonic hedgehog signaling molecule)
- CNPY1 (canopy FGF signaling regulator 1)
- SYP (synaptophysin)
- RELA (RELA proto-oncogene, NF-kB subunit)
- EWSR1 (EWS RNA binding protein 1)
- LIN28A (lin-28 RNA binding posttranscriptional regulator A)
- ELL3 (elongation factor for RNA polymerase II 3)
- DICER1 (dicer 1, ribonuclease III)
- MYBL1 (MYB proto-oncogene like 1)
- CXXC5 (CXXC finger protein 5)
- YAP1 (Yes1 associated transcriptional regulator)
- NXNL2 (nucleoredoxin like 2)
- SPHKAP (SPHK1 interactor, AKAP domain containing)
- ARHGAP36 (Rho GTPase activating protein 36)
- CEP83 (centrosomal protein 83)
- DUX4 (double homeobox 4)
- ATRX (ATRX chromatin remodeler)
- KIAA1549 (KIAA1549)
- KBTBD4 (kelch repeat and BTB domain containing 4)
- JMJD1C (jumonji domain containing 1C)
- MYO3A (myosin IIIA)
- TYR (tyrosinase)
- GFAP (glial fibrillary acidic protein)
- IDH1 (isocitrate dehydrogenase (NADP(+)) 1)
- HES3 (hes family bHLH transcription factor 3)
- SMARCA4 (SWI/SNF related BAF chromatin remodeling complex subunit ATPase 4)
- IGSF1 (immunoglobulin superfamily member 1)
- DNAH1 (dynein axonemal heavy chain 1)
- CARD6 (caspase recruitment domain family member 6)
- SKAP2 (src kinase associated phosphoprotein 2)
- SOX10 (SRY-box transcription factor 10)
- USP51 (ubiquitin specific peptidase 51)
- BCOR (BCL6 corepressor)
- MAMLD1 (mastermind like domain containing 1)
- SHC4 (SHC adaptor protein 4)
- H3C2 (H3 clustered histone 2)
- H3-3B (H3.3 histone B)
- GPC2 (glypican 2)
- NELL2 (neural EGFL like 2)
- PLAGL2 (PLAG1 like zinc finger 2)
- TERT (telomerase reverse transcriptase)
- BRAF (B-Raf proto-oncogene, serine/threonine kinase)
- MYC (MYC proto-oncogene, bHLH transcription factor)
- SHISA8 (shisa family member 8)
- MYB (MYB proto-oncogene, transcription factor)
- TAS2R1 (taste 2 receptor member 1)
- SIRAL1 (SIR2 antiphage like 1)
- PRDM6 (PR/SET domain 6)
- CCNB3 (cyclin B3)
- CDKN2A (cyclin dependent kinase inhibitor 2A)
- GNAT1 (G protein subunit alpha transducin 1)
- CD99 (CD99 molecule (Xg blood group))
- NPS (neuropeptide S)
- QKI (QKI, KH domain containing RNA binding)
- CD99L2 (CD99 molecule like 2)
- OTX2 (orthodenticle homeobox 2)
- BCORL1 (BCL6 corepressor like 1)
- WWC1 (WW and C2 domain containing 1)
- ETV4 (ETS variant transcription factor 4)
- EN2 (engrailed homeobox 2)
- GPATCH2 (G-patch domain containing 2)
- CIC (capicua transcriptional repressor)
- BRD4 (bromodomain containing 4)
- H3C3 (H3 clustered histone 3)
- TP53 (tumor protein p53)
- TM7SF3 (transmembrane 7 superfamily member 3)
- SLC6A13 (solute carrier family 6 member 13)
- MAGEH1 (MAGE family member H1)
- PLAGL1 (PLAG1 like zinc finger 1)
- MAGED2 (MAGE family member D2)
- VGLL2 (vestigial like family member 2)
- ALDH1L1 (aldehyde dehydrogenase 1 family member L1)
- LHX6 (LIM homeobox 6)
- NF1 (neurofibromin 1)
- NUTM2A (NUT family member 2A)
- GABRA5 (gamma-aminobutyric acid type A receptor subunit alpha5)
- PHOX2B (paired like homeobox 2B)
- RBFOX3 (RNA binding fox-1 homolog 3)
- H3C14 (H3 clustered histone 14)
- SUFU (SUFU negative regulator of hedgehog signaling)
- SNCAIP (synuclein alpha interacting protein)
- ASMT (acetylserotonin O-methyltransferase)
- ANKRD55 (ankyrin repeat domain 55)
- CRX (cone-rod homeobox)
- SIAH3 (siah E3 ubiquitin protein ligase family member 3)
- PDGFRA (platelet derived growth factor receptor alpha)
